X-linked intellectual disability-cardiomegaly-congestive heart failure syndrome
Homo sapiens, Orphanet rare diseases and associated genes

X-linked intellectual disability-cardiomegaly-congestive heart failure syndrome is a rare X-linked syndromic intellectual disability disorder characterized by profound intellectual disability, global developmental delay with absent speech, seizures, large joint contractures, abnormal position of thumbs and middle-age onset of cardiomegaly and atrioventricular valve abnormalities, resulting in subsequent congestive heart failure. Additional features include variable facial dysmorphism (notably large ears with overfolded helix) and large testes.

Identifier: ORPHA:324410
Parent terms: is a Genetic cardiac rhythm disease; is a Rare syndromic intellectual disability without multiple congenital anomalies/dysmorphic syndrome

Associated genes (1):
- CLIC2 (CLIC family member 2): disease-causing germline mutation(s), PMID:22814392
